# telomere tethering at nuclear periphery

Organism: Rattus norvegicus
Source: Gene Ontology annotations
Aspect: biological process
Evidence codes: IBA biological aspect of ancestor

The process in which a telomere is maintained in a specific location at the nuclear periphery.

Genes annotated directly (2):
- Nup98 (nucleoporin 98 and 96 precursor): involved in, IBA
- Nup160 (nucleoporin 160): involved in, IBA

Further genes annotated to more specific terms (7):
- Fbxo47 (F-box protein 47)
- Majin (membrane anchored junction protein)
- Rad21l1 (RAD21 cohesin complex component like 1)
- Spdya (speedy/RINGO cell cycle regulator family member A)
- Sun1 (Sad1 and UNC84 domain containing 1)
- Terb1 (telomere repeat binding bouquet formation protein 1)
- Terb2 (telomere repeat binding bouquet formation protein 2)

Identifier: GO:0034398
Parent terms: is a telomere localization
Child terms with annotated genes: meiotic telomere tethering at nuclear periphery (7)
